Organism: Homo sapiens
Source: miEAA, miRPathDB GO Biological process mature

microRNAs (4):
- hsa-miR-296-5p
- hsa-miR-4664-5p
- hsa-miR-296-3p
- hsa-miR-342-5p

microRNA set: inner ear receptor cell development
